# Delayed bone age

Organism: Homo sapiens
Source: Enrichr library DisGeNET
Set type: genes associated with a disease
Resource: https://www.disgenet.org

Genes (182):
NR5A1, NSUN2, CD96, IGF2, NEU1, RSPRY1, ORC4, GMNN, GHRHR, FMR1, PDGFRB, SMARCB1, BRAF, SECISBP2, HSPG2, FGF8, LIG4, ABCC9, GJA1, TAC3, FAM111A, SRP54, THRB, PAX1, ROR2,
ATRIP, KRAS, KMT2A, CEP152, HS6ST1, NRAS, IHH, ATR, CENPE, CYP17A1, WNT5A, HSD17B4, PAM16, ORC6, RRAS, CDC6, GNRHR, RNU4ATAC, DNAJC21, LONP1, ANTXR1, CTBP1, ATRX, FSHB, CKAP2L,
UBR1, KCNJ2, KISS1R, GHR, PLK4, TACR3, SCARB2, COMP, SLC7A7, PCNT, RPS6KA3, GPX4, FGFR1, ESR1, DUSP6, CDC45, NIPBL, IGFALS, EIF2AK3, SBDS, STAT1, KISS1, AHSG, CREBBP, PROKR2,
THRA, GNRH1, MAP3K7, MVK, SMC1A, RAF1, ANOS1, PIGT, MECP2, LETM1, PIK3R1, GHSR, NUP107, BTK, SOS1, CUL7, HDAC8, CPAP, FSHR, NSD1, NSMF, CYP19A1, A2ML1, CHD7, AGA,
CTNS, EXT1, NIN, EYA1, KAT6B, HSD3B2, CDT1, ZBTB16, HRAS, MSMO1, PROK2, MMP13, RASA2, FLNB, POP1, CCDC8, ACAN, SPRTN, PPP1CB, TRPV4, LTBP3, CYP11A1, FGFRL1, EP300, SPIDR,
TRPS1, PSMC3IP, WDR11, CPLX1, LZTR1, POR, PTDSS1, BLM, SHOC2, CYB5A, RAD21, COX4I2, PTPN11, ANKRD11, ARID1A, RIT1, TRH, SRCAP, SMC3, MCM9, ORC1, OBSL1, TAF13, SPRY4, PAX8,
CCBE1, FBN1, ITGB6, INSR, CDKN1C, PEX1, FGF17, GH1, IGF1R, GBA1, KCNJ8, SETD5, NELFA, COL2A1, CHST3, RBBP8, TRAIP, SOS2, DPP6, ALDH18A1, CYP11B1, INPPL1, TBCE, SMARCA4, EFL1,
ARID1B, NSD2, CAVIN1, H19, IGF1, BMP15, DVL1
